# ASCL3 (achaete-scute family bHLH transcription factor 3)

Organism: Homo sapiens
Source: ChEA3, GTEx co-expression library
Content: the 300 genes whose expression follows the factor's most closely across GTEx samples

Co-expressed genes (300):
MUC7 CCL28 ZG16B GPRC6A SLPI WFDC2 FDCSP TCN1 CRISP3 ODAM C6orf58 STATH SLITRK6 PIP LYZ GLYATL2 PROM1 BPIFB2 CRACR2A FUT2 TFCP2L1 LRRC26 DEFB1 CHST9 MUC5B
LPO LINC00970 GALNT4 ELF5 LINC00397 DLGAP1-AS5 AZGP1 OTX1 TENT5A RNASE8 PRH1 KRT7 KCNN4 MMP7 LHFPL7 PLEKHS1 AGFG2 SVOPL LCN2 EHF ATP6V1B1 SH3BP4 TTTY22 KRT7-AS TMEM63A
CCDC160 TRPV4 ANKRD36C STAU2-AS1 CEP41 CHPT1 GALNT6 FAM3D ALDH1A3 FBN3 LINC01644 PRR27 NAALADL2 APCDD1L FMO6P PLPP2 CRACR2B LTF STK39 TMED3 LHX8 PHLDA1 CLDN8 FOLR1 ELAPOR1
APCDD1L-DT RUNX1 VGLL1 BPIFB6 AMTN MUC16 NFIB RUNX2 MANSC1 SCNN1A PIGR ENPP3 PCAT18 ITPRID1 SPINK14 TMEM200C CYP4X1 TNFRSF11A SOX9 LINC01475 BACE2 DNASE2B SMR3B PANX3 GNPTAB
VTCN1 MIA3 LINC02097 TMEM87A CD46 SPDEF XBP1 TTTY7 MIR4500 TOX3 RAD51B CBR3-AS1 NKX2-6 TUSC8 OPRPN CPD LOXL4 KCNK5 KRT19 TM9SF3 RARRES1 WTAPP1 ENTPD3 GOLM1 LRATD2
MLPH IRX2 SLC4A11 SLFN13 DUSP23 GABRP LINC02160 TMEM123 SCGB3A1 GALNT7 CREB3L1 LINC00626 LINC00160 SMR3A JCHAIN TNFSF15 PAX3 TM4SF1-AS1 PRSS41 GCNT3 HEXA-AS1 ETV6 TMEM59 SCNN1G ACSL3
BARX2 SLC37A2 KRT23 GMDS SLC11A2 TM9SF2 GALNT5 MGAM2 HTR3A ROCR SERINC2 NXPE2 PTH2R ATP6V1C2 KCNAB1-AS1 CAPN2 TSPAN13 GALNT3 LINC01994 PATZ1 RCBTB2 WWC1 AQP5 CCDC15 TGFB2
CXCL17 FOXI1 LINC02188 SLC28A3 LRP5 MRGPRG MRGPRX3 IRX1 LINC01152 RDH10 RNF183 SPINT1-AS1 CREB3L4 OGFRL1 FNBP1L CEACAM6 GGTA1P ZSWIM4 DMBT1 LINC01873 TNFSF10 TMED10 ZNF587 SACK1E ZNF552
SERPINA3 EYA2 PACS1 TNFSF13 ITGB4 PRPSAP1 KRTCAP3 HEXB OS9 CD59 AGR2 SLC15A2 PRSS8 ILDR1 TMC4 AFDN-DT LINC00582 CMPK1 SSR4 CHI3L2 SH3BGRL2 PKP4-AS1 MMP3 KIAA1217 SH3RF1
VAMP8 BIK B3GNT3 CLDN10-AS1 IRX2-DT SFRP1 CCNC ATP2A3 DSG2 LRP6 ELF3 YIPF3 GACAT3 CD164 TMC5 LINC01132 SLC31A1 SERTAD4 AUTS2 LHFPL2 CYB561 ARRDC3 ARHGEF38 MIR548M FOXC1
DERL3 SLC35A3 TRAF4 SLC12A2 SLC1A5 SLC44A3-AS1 OVOL2 CANT1 NET1 MYCN TOM1L1 PDGFC MPV17L MPZL1 TACSTD2 LINC02159 SPINT1 PPM1L GJC3 COPG1 FAM114A1 SEL1L3 LINC00330 GAK LURAP1L
CLINT1 RANBP17 CBR3 PDXDC1 CLDN10 PYCR1 GALE GDF5 FUT6 RNF152 GFPT1 B4GALT1 HSD11B2 ALDH18A1 KCTD14 LPAR6 MYO5C TNN DOP1B P4HB ZKSCAN1 NEURL3 LRRC31 MTRFR ARHGEF28
